# peptide transport (GO:0015833)

Organism: Danio rerio
Source: FishEnrichr library GO Biological Process 2018
Set type: genes annotated to a Gene Ontology biological process

Genes (26):
- scamp5a (secretory carrier membrane protein 5a)
- scamp3 (secretory carrier membrane protein 3)
- chmp1b (charged multivesicular body protein 1B)
- slco1f2 (solute carrier organic anion transporter family, member 1F2)
- nup50 (nucleoporin 50)
- scamp4 (secretory carrier membrane protein 4)
- ramp2 (receptor (G protein-coupled) activity modifying protein 2)
- ranbp1 (RAN binding protein 1)
- ranbp3b (RAN binding protein 3b)
- chmp2a (charged multivesicular body protein 2A)
- ramp1 (receptor activity modifying protein 1)
- scamp2l (secretory carrier membrane protein 2, like)
- ranbp3a (RAN binding protein 3a)
- chmp2bb (charged multivesicular body protein 2Bb)
- si:ch1073-55a19
- zfyve16 (zinc finger, FYVE domain containing 16)
- chmp2ba (charged multivesicular body protein 2Ba)
- si:ch73-193i22
- chmp1a (charged multivesicular body protein 1A)
- scamp2 (secretory carrier membrane protein 2)
- scamp1 (secretory carrier membrane protein 1)
- cep290 (centrosomal protein 290)
- scamp5b (secretory carrier membrane protein 5b)
- slco1d1 (solute carrier organic anion transporter family, member 1D1)
- chmp3 (charged multivesicular body protein 3)
- slco1f4 (solute carrier organic anion transporter family, member 1F4)
